Organism: Mus musculus
Source: Mouse Genome Informatics, Mammalian Phenotype annotations of single-gene genotypes

Genes whose perturbation gives this phenotype (1):
- Suz12 (SUZ12 polycomb repressive complex 2 subunit): Suz12<tm1Xmir>/Suz12<+> PMID:19535498

Phenotype: diastematomyelia
a rare congenital anomaly that results in the splitting of the spinal cord in a longitudinal direction, usually at the level of the upper lumbar vertebra; this condition occurs in the presence of an osseous (bone), cartilaginous or fibrous septum in the central portion of the spinal canal which then produces a complete or incomplete sagittal division of the spinal cord into two hemicords, each half being surrounded by a dural sac; when the split does not reunite distally to the spur, the condition is referred to as a diplomyelia
Identifier: MP:0012710
Synonyms: diastomyelia
Parent terms: is a abnormal spinal cord morphology; is a spina bifida occulta
